# CD4 T Cell Effector Memory CD45RA - Blood

Organism: Homo sapiens
Source: Enrichr library HuBMAP ASCTplusB augmented 2022
Set type: marker genes of a cell type
Resource: https://hubmapconsortium.github.io/ccf-asct-reporter/

Genes (110):
- STAT2 (signal transducer and activator of transcription 2)
- IL2 (interleukin 2)
- IL2RB (interleukin 2 receptor subunit beta)
- TRBV7-9 (T cell receptor beta variable 7-9)
- UBASH3A (ubiquitin associated and SH3 domain containing A)
- SIRPG (signal regulatory protein gamma)
- CD2 (CD2 molecule)
- TRBV7-2 (T cell receptor beta variable 7-2)
- TRAT1 (T cell receptor associated transmembrane adaptor 1)
- TMEM248 (transmembrane protein 248)
- CD5 (CD5 molecule)
- NFKB2 (nuclear factor kappa B subunit 2)
- CD27 (CD27 molecule)
- GRAMD1A (GRAM domain containing 1A)
- GZMA (granzyme A)
- RP11-23J18.1
- KLRB1 (killer cell lectin like receptor B1)
- CD28 (CD28 molecule)
- STARD3 (StAR related lipid transfer domain containing 3)
- ZAP70 (zeta chain of T cell receptor associated protein kinase 70)
- TRBV20-1 (T cell receptor beta variable 20-1)
- FKBP15 (FKBP prolyl isomerase family member 15)
- SEPTIN1 (septin 1)
- PSAT1 (phosphoserine aminotransferase 1)
- SOCS1 (suppressor of cytokine signaling 1)
- CD8B (CD8 subunit beta)
- STX12 (syntaxin 12)
- MAL (mal, T cell differentiation protein (MAL blood group))
- TRAV19 (T cell receptor alpha variable 19)
- ODC1 (ornithine decarboxylase 1)
- PYCR1 (pyrroline-5-carboxylate reductase 1)
- ZNF831 (zinc finger protein 831)
- GRAP2 (GRB2 related adaptor protein 2)
- TMEM204 (transmembrane protein 204)
- FEN1 (flap structure-specific endonuclease 1)
- CD3E (CD3 epsilon subunit of T-cell receptor complex)
- TNIP2 (TNFAIP3 interacting protein 2)
- GZMM (granzyme M)
- LTB (lymphotoxin beta)
- TRBV2 (T cell receptor beta variable 2)
- PVRIG (PVR related immunoglobulin domain containing)
- N4BP1 (NEDD4 binding protein 1)
- TRAV8-2 (T cell receptor alpha variable 8-2)
- CCR7 (C-C motif chemokine receptor 7)
- CAMK4 (calcium/calmodulin dependent protein kinase IV)
- CDK4 (cyclin dependent kinase 4)
- GIMAP5 (GTPase, IMAP family member 5)
- TCF7 (transcription factor 7)
- CD96 (CD96 molecule)
- IL32 (interleukin 32)
- LBH (LBH regulator of Wnt signaling pathway)
- TRBV19 (T cell receptor beta variable 19)
- TRAC (T cell receptor alpha constant)
- TIGIT (T cell immunoreceptor with Ig and ITIM domains)
- TRBV9 (T cell receptor beta variable 9)
- SCML4 (Scm polycomb group protein like 4)
- PSEN1 (presenilin 1)
- ICOS (inducible T cell costimulator)
- IL4R (interleukin 4 receptor)
- CD3D (CD3 delta subunit of T-cell receptor complex)
- LCK (LCK proto-oncogene, Src family tyrosine kinase)
- TRBV6-5 (T cell receptor beta variable 6-5)
- TRBC1 (T cell receptor beta constant 1)
- WARS1 (tryptophanyl-tRNA synthetase 1)
- SAMD3 (sterile alpha motif domain containing 3)
- NELL2 (neural EGFL like 2)
- TRAV29DV5 (T cell receptor alpha variable 29/delta variable 5)
- TRBV5-1 (T cell receptor beta variable 5-1)
- TRAV17 (T cell receptor alpha variable 17)
- TRAV8-6 (T cell receptor alpha variable 8-6)
- TRAFD1 (TRAF-type zinc finger domain containing 1)
- SPOCK2 (SPARC (osteonectin), cwcv and kazal like domains proteoglycan 2)
- CD247 (CD247 molecule)
- TRAV9-2 (T cell receptor alpha variable 9-2)
- THEMIS (thymocyte selection associated)
- LEF1 (lymphoid enhancer binding factor 1)
- IL24 (interleukin 24)
- TNIP1 (TNFAIP3 interacting protein 1)
- TRAV13-1 (T cell receptor alpha variable 13-1)
- GATA3 (GATA binding protein 3)
- TRBV3-1 (T cell receptor beta variable 3-1)
- TPD52L2 (TPD52 like 2)
- PRF1 (perforin 1)
- TRAV21 (T cell receptor alpha variable 21)
- SKAP1 (src kinase associated phosphoprotein 1)
- ITK (IL2 inducible T cell kinase)
- CD40LG (CD40 ligand)
- FCMR (Fc mu receptor)
- SIT1 (signaling threshold regulating transmembrane adaptor 1)
- STK24 (serine/threonine kinase 24)
- RAB35 (RAB35, member RAS oncogene family)
- STAT1 (signal transducer and activator of transcription 1)
- CD3G (CD3 gamma subunit of T-cell receptor complex)
- ADAR (adenosine deaminase RNA specific)
- TRAV12-1 (T cell receptor alpha variable 12-1)
- GPBP1L1 (GC-rich promoter binding protein 1 like 1)
- PARP12 (poly(ADP-ribose) polymerase family member 12)
- CD6 (CD6 molecule)
- GZMK (granzyme K)
- ERP44 (endoplasmic reticulum protein 44)
- TRAV4 (T cell receptor alpha variable 4)
- TRBC2 (T cell receptor beta constant 2)
- TRAV12-2 (T cell receptor alpha variable 12-2)
- TRAV12-3 (T cell receptor alpha variable 12-3)
- NME1 (NME/NM23 nucleoside diphosphate kinase 1)
- BCL11B (BCL11 transcription factor B)
- TRBV29-1 (T cell receptor beta variable 29-1)
- TNF (tumor necrosis factor)
- PCED1B (PC-esterase domain containing 1B)
- SH2D1A (SH2 domain containing 1A)
